Organism: Homo sapiens
Source: MSigDB 2026.2.Hs, GO biological process

Members (17):
- GNAT3 (G protein subunit alpha transducin 3)
- RGS9BP (regulator of G protein signaling 9 binding protein)
- CNGB1 (cyclic nucleotide gated channel subunit beta 1)
- CACNA2D4 (calcium voltage-gated channel auxiliary subunit alpha2delta 4)
- CEP250 (centrosomal protein 250)
- PRCD (photoreceptor disc component)
- EYS (EGF-like photoreceptor maintenance factor)
- GRM6 (glutamate metabotropic receptor 6)
- RPE65 (retinoid isomerohydrolase RPE65)
- CACNA1F (calcium voltage-gated channel subunit alpha1 F)
- REEP6 (receptor accessory protein 6)
- CCDC66 (coiled-coil domain containing 66)
- ATP8A2 (ATPase phospholipid transporting 8A2)
- GNAT2 (G protein subunit alpha transducin 2)
- GNAT1 (G protein subunit alpha transducin 1)
- GUCY2F (guanylate cyclase 2F, retinal)
- TULP1 (TUB like protein 1)

Gene set: GOBP_DETECTION_OF_LIGHT_STIMULUS_INVOLVED_IN_SENSORY_PERCEPTION
detection of light stimulus involved in sensory perception
Exact source: GO:0050962
